Organism: Homo sapiens
Source: Enrichr library Rare Diseases AutoRIF ARCHS4 Predictions
Set type: genes associated with a disease
Resource: https://amp.pharm.mssm.edu/geneshot/

Genes (200):
CD81, TMEM37, AP3D1, CGN, ARHGEF5, LGALS4, EPB41L4B, PLXNB2, ICMT, SDC4, SREBF2, CDC42BPB, ABL1, HSD17B4, PTPRK, C4A, CHPF, NCKAP1, ATRN, CDC42BPG, NAV2, ZC3H7B, PERP, SCARB2, GPR107,
PLCB3, KDELR2, KIAA1217, SHB, ATP1A1, MYH14, ADCY6, SLC27A4, DAG1, TRIM28, ITGB5, PLXNB1, EXT2, LSR, NDST1, NT5DC2, CDC42EP1, ACLY, SPINT1, ST14, RTKN, LAD1, NHSL3, NOMO1, POF1B,
AHCY, SNX33, LSS, DVL3, SASH1, CD276, ASS1, ADH1C, SDC1, DDR1, SELENOP, P4HB, CTNND1, SEC61A1, FKBP9, DSP, LAMB2, TBC1D16, LAPTM4A, RAB25, ARHGAP35, VWA1, SLC39A14, CDH1, CMTM4,
CD9, ABHD17C, TTYH3, EPB41L2, CTNNA1, ITM2C, KLF5, PCDH1, APP, TJP1, C1S, SLC39A7, CLDN23, TSKU, TJP2, NEO1, ARHGEF16, NECTIN2, FKBP10, RAD23B, NBL1, GNG12, YAP1, SELENON, SHROOM3,
ADIPOR2, LIMA1, TMEM63B, KDELR1, CNOT12, MYO1D, MAOA, ATN1, NECTIN1, EPCAM, TRIP6, KIAA1671, INF2, B4GALT2, PTGFRN, CLDN4, NR1I2, NR2F6, TEAD2, C1R, TMEM54, GANAB, SH3D19, FADS2, PKP3,
BOK, PTPRF, PXDC1, DOCK1, HSD11B2, GOLM1, ERBB3, SERPINH1, ESRP1, LGALS3BP, PDIA4, MGAT4B, PC, ALDH4A1, LRIG3, LZTS2, HNF4A, PDIA3, LRP5, HR, SERINC2, TANC1, TM9SF3, EIF4G1, ARHGEF10L,
WASL, MYO1B, HDLBP, SEPTIN10, CAMSAP3, LGR4, IRF6, ESRP2, DLG5, GNA11, SH3PXD2B, GIPC1, GLUD1, MLEC, CEP170B, CDX2, CAPN5, EPHB4, MYO1C, RRBP1, SH3BP4, DSG2, ACVR1B, MYO5B, MMP15,
ZNF664, NFE2L1, FABP1, DAB2IP, NOTCH3, OBSL1, SACK1H, PRSS8, PCK1, PIK3R2, JUP, DSC2, COL18A1, CDK2AP1, ACTN4, EPS8L2, PTK7, PTMS, SCRIB, RAC1, CLDN7, TMEM132A, BCAR1, KHSRP, SURF4

Gene list: Craniopharyngioma
